# abolished transcription during glucose starvation

Organism: Schizosaccharomyces pombe
Source: PomBase single-locus phenotype annotations

A cellular process phenotype in which transcription does not occur when the cell is subject to glucose starvation. All genes, or a specific subset of genes, may be affected.

Genes whose perturbation gives this phenotype (1):
- rst2 (DNA-binding transcription factor, glucose starvation sensing, Rst2): rst2delta (deletion, reporter gene assay) PMID:24155978

Identifier: FYPO:0002879
Synonyms: abolished transcription during cellular response to glucose starvation; abolished transcription during glucose depletion; abolished transcription during glucose deprivation; abolished transcription during glucose starvation during vegetative growth; abolished transcription in response to glucose starvation; transcription abolished during glucose starvation
Parent terms: is a abolished transcription; is a decreased transcription during glucose starvation
